Factor: ZEB2 (zinc finger E-box binding homeobox 2) (part 2 of 3)
Species: Homo sapiens
Database: GTRD 20.06
Method: at least one ChIP-seq meta-cluster of the factor in the promoter, -1000 to +100 bp from the transcription start site

Bound genes, continued:
ARHGEF26-AS1, CCNK, BRD3OS, MRFAP1, STX16, HSD11B2, ADGRF4, ZNF3, ENSG00000232098, ENSG00000261071, FYRD1, GEMIN5, USP35, LTBP4, ENSG00000280129, SPAG8, EPB41L4A, TGM2, AL445490.1, TTC23L, GABPB1, MRPL54, ACSM1, ACTL8, RCAN3,
METTL9, SAXO1, TAL1, ADAMTS3, AC069213.1, CRTC3, TUBA4A, MIR5700, CALCOCO1, ENSG00000283623, ABHD16A, DELE1, SLC16A2, PRPF19, IFT80, NFE2L1, ABCB8, COG8, ZNF286A, INHA, GARNL3, POC5, ENSG00000270673, MARK4, ARHGAP22,
PAXBP1, ENSG00000254979, ENSG00000259132, GARS1, ANKRD46, MAEL, AURKAIP1, DYNC2LI1, ENSG00000224086, AC012339.1, ENSG00000236643, ISG20, DDX5, PITRM1, LINC00957, ENSG00000236617, ATP1B1, RBCK1, TCP11L1, PATJ, FNDC11, COA4, GART, SETMAR, RN7SK,
HDAC2, TNRC6B, CLDN1, AQR, DNAJC24, ENSG00000248050, SNRNP25, RBPMS, IRF2-DT, UBE2I, ZKSCAN5, ENSG00000184220, TNFSF12-TNFSF13, ENSG00000197912, INIP, MARCHF2, CFAP68, NDUFAF1, GTF2A1, SSTR5, NECAP1, PA2G4, AGA, MTUS1, AP1M1,
SLC4A2, ZNF239, AL360181.4, FOXD3, LINC01572, AC116021.1, CAV2-DT, RUFY4, SNX15, AC012615.1, BCRP2, LYPLA2, MRNIP-DT, KIF3A, PCED1A, SNU13, C10orf95-AS1, PCSK7, FLT3LG, SSR3, ENSG00000261514, ZSCAN16, SOS2, EXOSC6, FADS2,
ELP3, AC027279.2, ERAL1, GMPR, ENSG00000255508, INO80, NEK2, ENSG00000273596, ENSG00000248740, SMIM30, FABP3, CDCA7, TM9SF1, HELZ, KSR1, SNAPC3, ENSG00000270316, VPS45, GBA1, CNOT1, RAB18, HSD11B1L, FBXO6, RRAGC-DT, ENSG00000270024,
FAM168A, RFTN1, HROB, PGAP1, CALR, UCK1, ENSG00000260714, ZBTB48, ENSG00000231881, ENSG00000249650, ENSG00000181222, POLG-DT, NR2C2, PTH2, MRPL39, FPGS, ZNF670, GTF2IP1, CSAG1, CHORDC1, AC073283.2, C6orf136, AL513320.1, TRIAP1, TMEM263,
SAYSD1, TMTC3, TPM4, RBM48, MPST, ALKBH6, L2HGDH, MTMR9, UFSP1, AC104389.2, KCNAB2, KIFC2, PDLIM7, PTGES3L-AARSD1, TCF7L1, EDARADD, ZNF284, AC108693.2, RNU2-6P, LARP4B, ENSG00000253819, ENSG00000237525, FBXO9, AHSA1, RNH1,
PIGN, WDR11-DT, PPM1K, ENSG00000237601, RBM26, LRCH4, PCTP, SH2B2, ENSG00000272994, AC099554.1, IPMK, CNOT7, ZNF367, BBS7-DT, CAPRIN2, PEAK1, RPL26L1, ENSG00000266933, YTHDC1, TMOD1, ATP5PF, NLK, MIR5188, ENSG00000272980, KCNMA1,
UNC50, GAS1RR, LINC01300, MIR9-1HG, AP3B2, ZNF451, ISCA1, ZNF749, ZNF623, CEACAM19, HPS5, SUCLA2, ENSG00000256500, SOCS7, CDK18, ZNF200, AC115102.1, NCBP2, FLNA, ATG10, UQCRH, QTRT1, TTYH3, GPR158, PIP5K1C,
RNVU1-28, NUP153, LINC03100, NBPF19, EIF2B4, MTMR4, PALB2, CSGALNACT2-DT, AC068205.2, SSBP1, TEFM, CRACR2B, CFAP69, DENND3, CGB1, SLC12A9, CDC50A, SNORA13, YBX3, SEPHS1, IL11, ARFGAP2, AC023347.1, DHRS12, SAPCD2,
NUDT8, TIGD1, ABHD2, DNAJC6, FXYD7, ENSG00000196605, LOC105372738, AC009097.4, MRPS25, ZSWIM9, ENSG00000255234, FBXL9P, FAN1, ECSIT, MFGE8, UBE2V1P4, NDFIP2, SLC16A6, AC127002.2, CWC27, APBA2, CASTOR2, BCORL1, AC020765.2, PIGK,
ENSG00000267532, CLPB, NAA40, RHBDF1, ENSG00000233547, MAP1LC3B, LMBR1, VPS16, CLHC1, ENSG00000180385, CYB561D1, AL512288.1, PDK1, ENSG00000230124, ANP32A, ENSG00000271680, SERPINB6, ARVCF, USP53, RNU6-170P, AMFR, ENSG00000236021, RPIA, CDC73, CHMP4C,
ENSG00000232725, OLFM2, IGSF3, ENSG00000260493, KIAA0319L, RBL2, AL109614.1, CXorf58, ZNF804B, TMEM35B, PLEKHJ1, MEA1, RNA5S17, TOR1AIP2, EXD2, ENSG00000249738, BANP, SDHAP3, BORCS8, TATDN2, GNA13, TRABD2B, JMJD1C, ZFHX2, AKNAD1,
RAB33B, RN7SL698P, PEX11G, CHD9, MARVELD3, FXYD3, RPS21, CHMP4B, FBXW5, ACSL6, C1RL, TTC21B, LOC105373888, SULT1A2, ESRRB, KMT2E, H3-3A, IPO11, LINC00668, ZNF587, ATP11B, ENSG00000260927, TMC7, JAK1, AC015795.1,
SULT4A1, STX11, DDA1, GDAP1, PIP4K2C, ARB2A, ENSG00000228432, SCYL3, LINC01128, COXFA4L2, ARRB1, B3GNT5, ZNF529, TACR2, ENSG00000267059, CCDC70, WDR91, DCLRE1A, BBS1, VPS37B, ENSG00000245694, EMC1, SRSF10, TPI1, NAA16,
CCND3, CCDC106, PDHX, TASP1, ACADS, FOXQ1, RPS26, STARD9, SLC35H1, NRARP, GFM1, PDE7A, FOSL1, PRICKLE3, AC034102.3, REV1, KRAS, POFUT3, AC004908.2, LINC02609, ALG5, RAB28, KIAA1191, DAP, CDC26,
MAX, MIR4710, PAOX, ENSG00000269519, HERC3, KMT5A, PDS5B, ERBB2, URGCP, DPF1, PACRG, MTF1, PGAM5, PGC, PCBP3, GEMIN4, PPP6C, LINC01451, FUBP1, WDR93, FNTB, AL392046.1, KRT8, PDPR2P, ZNF527,
ARHGEF11, PLBD2, IST1, SH3GLB2, ENPP3, BRPF1, ZNF175, FAT3, ULK3, THAP8, CLDND2, ZNF688, RAB39A, DSTYK, SLC6A6, DENND2A, ISCA2, LPCAT3, NFYC, AL592431.1, DUSP10, LINC03126, AC103808.3, RNVU1-6, UBXN7,
ENSG00000230866, MSANTD4, SLC26A6, PLA2G12A, AMBRA1, LAMTOR5-AS1, CZIB-DT, TEX2, GTF3C2, ZNF304, NUDT18, CCDC192, ACAD8, ATP5MF-PTCD1, VPS13C, TTC5, WDR62, AC004702.1, CATSPERZ, C19orf12, PPP2R5C, ENSG00000271443, DMKN, MYH9, REPS1,
LIX1L-AS1, ENSG00000272752, PRKN, GCGR, RN7SL784P, PGAP3, HELB, ZNF652, OTUD6B-AS1, BMI1, HEBP2, ENSG00000246323, ELF3, ENSG00000279491, SMS, DGKQ, KCNH3, RN7SKP175, AJ003147.1, RAB3B, DOCK1, VPS13B, PITPNM1, STARD5, MIR4729,
YPEL3, ENSG00000261348, PKM, SLC38A2, AP001267.2, ZBED8L, ABCC3, ARRDC2, RGS9, SLC25A35, B4GALNT1, HCG9, PAPOLA, FANCB, BTG1, ENSG00000261471, YWHAZ, FAM133B, MIR1205, SLC39A7, CLEC4OP, EMSY, NEDD8-MDP1, CCDC171, ZNF649-AS1,
PRELID1, ANO8, LTB4R2, GABBR1, EAF1, RN7SL688P, SLEAR, HIC1, UROD, ATF3, MYL12B, SCAND3, RAD51B, CNBD2, ENSG00000159247, AF129075.2, AC009560.1, HCG27, AC093904.1, FASTKD1, TPM3, MGAT1, LINC02026, RASSF7, UBE2R2,
OSBPL9, ARID4B, ENSG00000179038, ATP2A2, SRCIN1, TOR1B, DEPDC5, ENSG00000224505, CACTIN, ENSG00000256100, AKAP9, SFXN5, ENTPD3, VPS72, GGPS1, NEURL1, ZNF74, H3-3B, AC109597.2, DDIT4, DNMT3A, SMYD3, IFT172, ZFAT, UGGT2,
AEN, AHSP, UGDH, TMEM184A, ENSG00000214646, ZNF317, RN7SL82P, USF1, MYH7B, PRRT4, MRPL37, IQCK, FBXO36, ACADVL, CENPK, ALOX5, SNAP47, ARSA, LINC01664, DDX23, KXD1, ENSG00000257921, PLXNA3, LOC124900297, SLC27A4,
SMO, ING3, HNRNPF, P4HA2, ENSG00000257303, R3HCC1L, ERBB3, PNPLA3, TBPL1, AGO1, YAP1-DT, CMPK2, ENSG00000272617, AL139288.1, CATSPER4, SLC5A3, CAV1, ZNF277, TMEM233, SNORA40C, ZFP1, CAPS2, ENSG00000182621, ZNF235, GFI1,
PPP1R7, COBLL1, UBE2F, AC233992.3, TMEM222, TMEM42, SLC7A2-IT1, FTH1, WDPCP, HNRNPDL, LINC00471, ZNF335, SYNCRIP, IL12B, HEMK1, ENSG00000271855, MAIP1, FKBP3, FNDC3A, CHMP6, U47924.2, PRSS2, SNORD118, SHF, KCTD10,
CDON, NISCH, NUP54, ENSG00000279140, DCAKD, FAF1, ECHDC1, MIR4999, TRMT1, ENSG00000215878, MARF1, STUM, POLE3, UQCC1, DCP1B, ENSG00000174840, PKP4, BCL2L1, ENSG00000269403, DDX17, NME2, CENPBD1P, IRF9, DLD, TSC1,
KIF26A, EXOC2, PPRC1, ZEB2, GPS2, ASPSCR1, ZNF182, MRM3, NOP10, DNA2, SART3, TNNT1, BRD10, ELOVL1, AC103724.3, TLE3, RTEL1, TDP2, AMMECR1, MNT, SRSF9, SPMIP8, FADD, SNTB1, MRPL42,
ZNF251, NOTCH2NLA, YTHDF1, PRR36, YWHAG, GNB5, GINS3, KCTD11, C8orf44, FUNDC2, CA12, SOCS2, GP6, ZNF181, C1orf159, BCL2L2, PRIM1, SSR2, HOXC5, ENSG00000228952, PIGU, AP3S1, ZC3H10, RERE, NHLH1,
RPL39, MEIS2, LIN54, ABLIM2, PISD, CCDC57, TFEB, ZFHX4, EPS15-AS1, CCNG1, SLC38A4-AS1, ZNF561-AS1, WAC, ENSG00000249240, SIRT1, SETD2, CA8, ELANE, SMCHD1, FOXO4, HDAC8, OTUD6B, PHF13, THBS2, RNF10,
NUDT19, SEPTIN7P9, FAM193A, FBXO25, ENSG00000221990, RAB11B-AS1, HOXB6, TIMM10, EIF1AD, STEAP2-AS1, KATNBL1, POLG, ENSG00000267174, RNF216, CFAP54, MED14, BACH2, ROCK1P1, GPR199P, ADPRS, NELFA, RNU6-800P, TAF3, RABAC1, JUP,
MYDGF, ECT2, RPL37, ENSG00000245750, LIN28B-AS1, THYN1, DDIT4-AS1, HDGF, ZNF609, TRMT2A, LRRC37B, KLC1, ENSG00000259709, STAG1, AC068790.3, AC012313.7, ENSG00000254635, ENSG00000278400, GATA5, OBSL1, NSD3, ENSG00000249352, IGF2BP2, AC112236.2, FHL1P1,
MIR3939, DEPDC7, CRB3, ENSG00000257488, SEC11C, KCTD9, ADRA1D, GNAS, LRRC45, ZNF585A, RPS7, SLC7A7, SLC37A3, TMEM41A, DPAGT1, CCDC88B, MAP3K21, PPFIBP2, STIMATE-MUSTN1, MGST3, ENSG00000223910, MIR1289-1, NR3C1, LINC02168, KRR1,
COMMD2, C15orf61, ACTN1-DT, FNDC3B, PITPNA, EPHB4, DUT, AIP, ZC3H11A, WNT5A, MRPL55, GATAD1, FAAP20, RPL34, MTCH2, LONRF1, EZR, SP140L, KSR2, ARID1B, EXOSC4, ZNF45, ENSG00000258674, ZNF605, FBXO33,
COLGALT2, LOC124900256, DAZAP1, CHMP1A, ZNF160, FBXW11, CRKL, AHI1, ERVK3-1, PAQR4, ENSG00000277830, OTUD7B, TMEM150A, RWDD2A, LIG4, ROGDI, AC019349.1, MIGA1, ZNF649, NFATC2IP, TBC1D16, ZNF579, PRPF4, AL133467.2, PSMD3,
CAPZA2, TBC1D10B, ZC3H3, RASGRF1, RNU6-2, ANXA6, HSPA4L, ENSG00000259467, CD72, HSPA2-AS1, THG1L, ENSG00000229068, BMPR1A, ENSG00000256646, ZNF384, ENSG00000224032, AC073530.1, B4GAT1-DT, ENSG00000272916, TCEA1, RTL6, NXT2, TXN2, EXOSC9, ENSG00000235415,
PSMG2, HMGXB4, ENSG00000259786, CBX6, ENSG00000283590, GALNT7, ATG13, MMP15, NCOA2, VILL, PLS1, SNORA56, SNORD12C, ZNF268, GPR137, PEX13, CDH1, MED29, ZNF589, KLHL28, ERI2, GEMIN7, CELF2, NIBAN2, RPL23AP79,
CYC1, VLDLR-AS1, TXNRD1, ITGB1, SLC26A8, KLHDC9, USP5, ENSG00000224579, NDST1, ELF1, SLC20A1, ACVR2A, HTD2, ZNF740, ZNF280B, CKB, LOC124903372, ZNF260, ALKBH8, SH2D6, ENSG00000216621, TREML2, ENSG00000141979, NUDT16-DT, NUP43,
NBN, SMG1P3, ADAM11, ANKRD63, GRHL3, PPARD, KAT2A, STN1, GRWD1, KPTN, MORN3, MIR7-3HG, AC010327.5, MAP3K3, FBXL18, PARD6B, FGD4, CWC22, CFLAR, ENSG00000230955, NPLOC4, ENSG00000272762, AP001972.4, SLC9B1, IL2RB,
PRDX3, SCN1B, TAF1A, TNFRSF10A-DT, AD000671.3, TMIGD3, STX16-NPEPL1, MICAL2, ENSG00000270090, HDLBP, TUFM, CCT6P1, ENSG00000226856, HSP90B1, PLEKHM3, OCIAD1, FOXA1, PEX14, ESPN, DESI2, UBA52, TMEM70, FOXN3, SNX3, RNPEPL1,
CHLSN, SVOP, AL672277.1, ZNF791, LONRF3, AP000640.1, CENPL, ZNF747, TRNT1, LINC01586, ENSG00000257052, ENSG00000272205, PPIP5K2, PTPN23, FLVCR1, MAU2, POLR2F-AS1, NOTCH2, ADAM17, HMGB1P7, SLC3A2, NAGPA, AC006238.1, PPWD1, RMC1,
AP2B1, CDC42EP3, AL512652.1, CFAP95, IQANK1, NREP, AC134349.1, MNMIP1, CTBP2, HOXA13, ENSG00000236056, ENSG00000249679, RWDD3, ABCD1, ENSG00000278952, GOT1-DT, WNT2B, NFIC, LY6K, AC004241.4, SEC11A, DEK, WNK4, CBR4, TMEM198,
SLC39A4, ENSG00000257221, PIM1, BAIAP2, FUT1, NEDD4L, EGR3, GMEB2, GMIP, AC010333.3, ERBIN, SMARCE1, ENSG00000229666, IDI1, ENSG00000261759, COPS2, ENSG00000264066, SLC25A27, TBC1D14, SLC44A1, ZNF787, CKAP4, LOC124903037, MKNK1, ZNF112,
POMP, SLC25A33, ENSG00000256591, AP005432.1, TEC, STAT2, ENSG00000140650, KIAA2013, RBM41, TIMM13, MECOM, METTL1, LOC124900476, CEP95, AC016773.1, PBLD, LOC124900433, EPC1, ZNRF3-AS1, LOC100996660, THSD4, AC010997.5, FERMT2, CASC3, HECA,
ENSG00000215154, RPL36, UBTF, GALK1, MIR6821, H6PD, SLC25A44, ENSG00000276089, ENSG00000249776, CNTD1, TUBG1, SIGIRR, ENSG00000239523, LGALS8, ENSG00000253394, TMED10, AC010205.1, LNC-LBCS, SLC35A3, AHCTF1, HSPB9, CCT6P3, GOLGA3, ENSG00000233806, SPRING1,
SELENOM, PLOD3, AP005137.2, MAK, PPIH, GSTP1, NDUFB9, WDR59, BAG2, SF3B5, AC069185.1, RNPEP, MAP3K1, AC009118.2, EPS8L1, NUTM1, AC005523.1, AL136301.1, SDHAF3, NXF1, CTDSP1, FYCO1, DHX33, LOC101927708, MTBP,
TMEM169, WDR35, ENSG00000262304, CHRNB1, RARS1, HSPE1-MOB4, LSG1, AC040904.1, BBC3, ADGRG1, OLA1, ENSG00000239969, DGAT2, RUNDC3A, MCRIP1, CANT1, PELI3, ZBED4, LOC124904154, TPRG1L, SIX2, SMPDL3B, VWA7, ENSG00000257545, AC015849.2,
XKR8, PGD, LOC101927793, ENSG00000269859, AL353708.1, FEM1C, PEX11A, VPS26A, ACVR1, HCG18, DNAJC28, CCDC91, GLO1, KCNMB3, PHF23, PLCB4, WDR47, ENSG00000278144, LOC105379327, USP2, ENSG00000282024, ZNRD2, AC112907.1, LHX9, ZNF546,
SNRNP27, OTULIN-DT, ADAT2, UNC13B, ZNF652-AS1, APIP, GFRA2, LINC02734, PSMG3-AS1, ILF3, BRMS1, ZNF26, INTS11, ENSG00000249898, ABCA7, BET1, C1QL1, TAGAP-AS1, ENSG00000272400, MOB4, ENSG00000258691, ACTR1A, RN7SL525P, CCDC12, VGLL4,
PPP1R35, CSNK2B, EFEMP1, INTS6L-AS1, RAB3A, NECTIN1, STK33, IER2, BMP2K, AL353801.3, NOP53, SH3GL2, MOB3A, SLC52A2, RPS14, EOLA1-DT, ABHD5, WAS, ENSG00000266904, HIGD2A, KANK3, FKBP9, PPP1R13B, ANP32B, CUEDC1,
MRPL16, DCBLD1, PHACTR2, ATF2, RPL39L, EPCAM, OSBPL7, ATP6V0A2, PYCR2, TUBB4B, RN7SL181P, IL9R, KIF23-AS1, AL356289.1, TMCC1, ENSG00000279040, Y_RNA, NIPAL3, TAF10, AL162390.1, AP000781.1, PAMR1, FAM110A, CCDC88A, AC008764.7,
INTS1, SPEN, LARP1, VTRNA1-1, SMTN, CCDC117, LYRM7, UBL4A, MCEMP1, RNA5SP250, BIVM, RNMT, RAB4B, ABCF2, BMS1, HSPA2, RN7SL736P, NOD2, TRIP10, ZNF473, OTULIN, LEF1-AS1, DNAJC2, MACIR, GCFC2,
ZCCHC4, PLAA, ANKRD16, PDE4D, KCNK1, UQCC5, STXBP2, CALR3, ZNF821, SLX4IP, CNIH3, AC145285.6, FAXDC2, PMPCA, MSTO1, IL15RA, GRPEL2, LRP11, MINCR, CPLX2, IQCH-AS1, RUSC1, CACYBP, AC023034.2, ENSG00000270607,
EIF2S3, AC007881.3, WDR11, AC005537.1, AL023881.1, PHF1, TMEM164, INTS4, CHIC2, RNF222, ENSG00000237004, DNAJC14, RSBN1, MCMBP, GSE1, RN7SL371P, AL358613.2, ENSG00000262587, CERCAM, SNHG19, ENSG00000258325, CARS1, ACTL6B, NR2F6, RN7SKP168,
CDC25B, EPHB6, MITD1, ASAH2B, CARNMT1, ENSG00000259843, TMEM198B, ENSG00000283515, BLTP3B, TMEM82, USB1, ENSG00000224311, PXN-AS1, SNX8, ADCK1, ZNF827, AHSA2P, ENSG00000214826, MORC2, CNOT11, KRT7, TMEM191C, TET3, RNVU1-19, ITPR1,
DYNC2I1, BAIAP2L1, SULT2B1, TIGD6, BCAR3, INTS9, ELK4, NFYA, LINC01376, PPP1R1B, CCDC90B, RN7SL68P, EID2, WIZ, GSPT1, AAK1, CHML, CORO1A, ADCY7, KCTD5, MIR3926-2, PDGFB, OSBPL11, ENSG00000156273, LIPC,
ENSG00000064489, LOC124906348, SCIRT, MTFR1L, BRF2, CLN3, METTL3, RNA5SP283, FOXP4-AS1, AL031123.2, ZBTB17, KBTBD11-OT1, IDI2-AS1, NAMPT, HCG15, SNRPG, TMEM63B, ARMH3, MPZL3, BCAS3, WDFY3-AS2, HMGN3, TAF1D, AP4M1, ENSG00000283390,
SNHG21, NDUFA3, MAST3, SFTA2, HDAC6, PHLDB1, DLGAP4, STRA6, ADAT1, DISC1, TRMT13, CHCHD1, PSMD13, RCC1L, ITGAV, CLDN16, MED11, LUC7L2, MPIG6B, TMEM127, PRCC, ACTR2, HECTD1, ENSG00000257808, LINC00917,
FGF14-AS2, SERTAD3-AS1, PRR9, VPS33B, ZNF252P, ZBTB11, WRAP53, APOE, AC123595.2, SETD3, HMGB1, OSGIN2, SNORD35B, ENSG00000228737, DRAP1, HEATR5A, ZBED5-AS1, PLEKHB2, DYNLT2, PRDM2, SSTR5-AS1, ITM2A, TRAK2, SCRT2, LRRC8C-DT,
SLC41A2, SPTSSA, STMN1, FBXL16, ATG4C, ALDH1A2, ENSG00000272259, LIPT2-AS1, AC025437.3, CHILL1, SF3A2, ENSG00000277602, AL139035.1, STX18-AS1, ENSG00000258711, ANXA2, UCKL1, ATG12, PHF21A, IL18BP, TPR, SCRN3, SYF2P2, GALNT6, ENSG00000231703,
WASH3P, CCNL1, TOE1, ATP5MC2, MYO9A, STARD3, LINC01547, RPL13AP27, FCHO1, AC024361.3, ENSG00000260498, DYNC2I2, GYPB, NUP205, AMPD3, FBXO31, ENSG00000100101, HSD17B10, ABHD14A, FHAD1, CMC2, PNP, ENSG00000269590, ATG16L2, MKRN1,
SPINK4, TMEM11, ALAS1, AC082651.4, CALM1, FBXO27, ENSG00000245958, SH2B3, ZNF33A, SEC13, JTB-DT, NIBAN3, ZNF24, LINC01562, ABR, AIG1, LAS1L, TMEM132E-DT, TMUB1, CKS1B, ENSG00000245904, ENSG00000267986, MKKS, SH3GL1, ARL14EP,
HGFAC, CASP8AP2, DOCK11, CUEDC2, MIR194-1, AL162595.2, PIK3R4, HECW2, EBLN3P, AAR2, C7orf25, ARFIP2, MRPL9, FAM178B, NAGK, MFSD1, CPEB3, BRIX1, RCBTB2, HACD3, FLVCR2, PHF20, GIN1, LOC100130357, AL450344.3,
AC104534.1, SMG7-AS1, NACA, ENSG00000282682, DUSP19, AC246785.3, AL691403.2, ENSG00000203761, SLC2A4, SPTBN1, TAX1BP1-AS1, PGBD2, TMEM51, PECR, LOC100506235, GTF2IP4, LRP10, INTS6L, CSAD, TPK1, RAB14, JTB, SUGT1P3, TTYH2, VPS13B-DT,
NIPA2, TGS1, PGAP2, ANAPC2, PLEKHA5, ZNF223, ZNF365, SNORD54, EFNA3, ZNF329, TMEM11-DT, PPFIA1, ANKRD55-AS1, ENSG00000224620, MEF2D, EPAS1, PRSS3, ENSG00000237892, DUS2, TMEM260, APOM, C16orf86, ARHGEF16, RBPJ, LOC646012,
AC121338.1, CENPU, OSCAR, FANCD2, DIS3L2, ABCC5-AS1, ENSG00000271949, GUSB, TCF12, ENSG00000230612, AL162171.1, NRIP3-DT, STX3, AOPEP, TMEM167B, ZNF165, PPIF, LINC01485, ZNF341-AS1, RARA, H2AC4, SNPH, C22orf31, POLR2E, CROCCP2,
LZTR1, DPM2, UBE2N, CADM4, FYN, MRPL28, METAP1, ENSG00000227036, ENSG00000274760, ENSG00000280778, MCM3AP, CIAO1, ENSG00000260729, ZNF79, ZNF416, ASTL, MRPL11, PNMT, PLD2, FBXO45, PKD1, LINC02652, MRPL30, ZMYM6, YIPF3,
ENSG00000215067, SOX13, SLC7A11, MRPL50, TDRKH, GFPT2, MPP2, RPS17, CEP85, SLC25A5-AS1, SUDS3, NDUFB5, RIC8B, FCER2, PAX6, SHLD1, PIK3R3, NMNAT3, ENSG00000275613, AP000769.2, ENSG00000254091, TMEM121, PCAT4, EPSTI1, ROR2,
AL360012.1, RNASEK, PTEN, KAT7, ENSG00000236953, CNR1, ENSG00000268107, TMEM184C, AC068831.6, BAZ2B, IGF1R, SPINT1-AS1, RNF217, ENSG00000158747, PPHLN1, PRKD2, FAM241B, NCAM1-AS2, GUCY1A2, FAU, PRPF6, OTUD4, PTDSS2, PIN1-DT, MARVELD1,
RPL27A, WBP2, MAP7, TRIB1, TMEM44, LTN1, CYSTM1, MUL1, LMTK2, GTF2I, C3, TFRC, SYCE3, RNU5A-8P, CCDC85A, AC084809.1, G6PC3, AC012313.9, BICD2, SESN1, RASGRP3, GATAD2A, MILIP, MADCAM1, ORC6,
NSMCE2, ZNF266, ST13, CIAO2A, NXN, RELCH, TP53TG5, SLC25A36, GNA11, PHF6, MIDEAS, DMAP1, RAB3IL1, RPL23AP8, ADIPOR2, KLHDC8A, RTN4, WWP2, BROX, TBC1D5, KDM5B, ENSG00000236200, ENSG00000244513, ENSG00000257135, MEAK7,
CRYBG2, MIPOL1, ENSG00000235354, ENSG00000253227, APLF, ENSG00000254536, MEMO1, GALNT12, CTNNAL1, MIR4531, ZNF684, RDH14, CAPN10, AP2S1, AP3M2, TMCC1-DT, NRG4, LINC02733, TMOD3, CARD8, AC040170.1, RPGRIP1L, AL049648.1, PRICKLE4, NR4A2,
ZNF628, GPAT4, AC044849.1, ENSG00000231207, FAM193B, DAAM1, ICA1L, SYT3, SCP2, RBM25, C2orf68, TCEANC2, CYP2AB1P, VASP, ACBD7, SRF, UBE3B, COPA, ZNF596, SP8, VTI1B, AL133396.2, LPIN3, DCUN1D5, UBXN4,
CCS, ENSG00000274874, U4, CCDC6, ENSG00000264187, SWT1, KLF4, NEK3, DENND6A, FOXK2, ZNF230-DT, ACSM3, MSRB2, TTBK2, ENSG00000251661, CTSB, ENSG00000267022, FSCN1, RXRB, PLAT, PPID, LOC105379311, ENTPD7, RPL22, TSNARE1,
APH1A, BRF1, GCLC, ENSG00000270299, COIL, FBXL19, MIR7-3, ZNF770, UCA1, GYS1, PHGR1, DOCK4, ENSG00000205794, ENSG00000271200, MIRLET7IHG, CLIC4, TMCC2, AATBC, AC134043.2, LRRFIP2, CA13, TRIB3, ERH, ENSG00000213888, TFR2,
TMEM245, ETV3, SEC16A, ZNF843, PAQR8, TRIM16, ENSG00000226580, PARAIL, ENSG00000230899, ZBTB8A, ZNF320, CACNB3, SCRN1, HEMGN, FBXL2, OSBPL10, TCF7, ATP5MC3, EMG1-1, ACLY, ICE1, VDAC2, SUB1, RN7SKP91, SLC27A5,
SF3B1, RPA3, KIF9, COX8A, ENSG00000239332, TCF25, LTA4H, NCSTN, EIF4EBP1, DLEU1-AS1, CD274, TRIM28, ATP1A1, TPD52L1, PARP6, UBE2S, ENSG00000223725, TRIM11, SRGAP2, IDH3G, RIPOR1, B4GAT1, RBM4, WDR82, FDFT1,
NOC4L, RPS20P28, CSE1L-DT, ICAM4, ENSG00000145391, TPI1P2, ZBTB45, KRT75, PLK5, SMIM13, NOL12, AC008280.3, GLI1, STIM1, SPACA5, AC007834.1, ENSG00000248884, PSMC2, SP7, CACFD1, KATNB1, PARL, ZNF321P, ARAP3, CCT2,
N4BP2L2, ZNF586, METAP1D, ZNF555, GOLGB1, RFX2, MED17, RRM1, MASP1, SNORD15A, U2AF2, PSMB5, DEGS2, ENSG00000258411, IL18RAP, RN7SL346P, ENSG00000263884, ARHGAP19, RHOQ, WDR76, LDLRAP1, AKIRIN2, PIAS4, PICALM, TTC33,
DCXR-DT, AC008763.1, SPIN1, DLG1, FTSJ3, CHCHD3, ENSG00000254286, HYOU1, CHAC1, RNF150, ATP6V1C2, INCA1, ZNF467, TLR1, STAU2, SMUG1, SP6, TIMM29, ENSG00000237074, ORMDL1P1, IL5RA, EN2, GCNT2P1, DGCR8, ENSG00000260352,
TRIM13, HDAC11, ENSG00000269054, ZNF850-DT, HYCC2, MRPL1, AL049597.2, SPEG, KLKP1, HDHD5-AS1, ENSG00000188223, DOK4, CRPPA-AS1, CLPX, PHACTR4, WSB2, RN7SL198P, CARD19, ENSG00000280161, RNU6-920P, MAPKBP1, CARM1, SKIC2, AC118553.1, PGRMC2,
TBX1, FSTL4, CCNB1IP1, STK11, TMEM114, ACP2, TMEM94, LIMA1, RPL15, VPS41, MKRN2, SERHL2, UNK, EIF2D, ENSG00000231920, HINT3, AP001178.1, RNASEH2C, YIF1B, FAM117A, P4HB, FTSJ1, XXYLT1-AS2, RNU6ATAC32P, PCBP4,
XRCC6, ZNF189, UHRF2, SMAD7, AC013565.3, CASP3, FAM228B, CASP2, UMAD1, TCP11L2, ELAVL1, CCNB1, HNRNPH3, SLC12A9-AS1, METTL15, ZNF581, RYR2, C1GALT1C1L, ERCC1, ENSG00000228043, SLC2A4RG, ZNF248, MTX1, COL22A1, DOCK2,
ETV7, ENSG00000249069, FHIP2B, APC, SRBD1, AL359397.1, HPSE, AC027682.2, FBXO30, PTBP1, SSBP4, CDKN2C, ATG4B, AC087623.2, ENSG00000282827, MYORG, ZNF776, LMAN1L, ENSG00000202360, NDEL1, SMG1, SMIM12, NFKB1, PLCE1, ANKRA2,
HELQ, C1orf167, DBIL5P, CNOT6L, ANP32E, GNGT1, DNAAF3-AS1, COQ10A, DNAJC25-GNG10, AL499627.2, ANKRD10, SNHG8, RERG, CDC42EP4, TRIM24, AUNIP, SMIM2-AS1, CECR2, ATP5ME, CELF3, MRPL40, ELP6, RBL1, CHTF8, TMEM170A,
ANKS1B, RAB34, MIR1302-3, TMEM79, ZNF485, KIRREL2, FANK1, MSRB1, ABCA2, RPA2, HIKESHI, ENSG00000233639, AC125494.1, LGALS8-AS1, KRT19P2, MFF, RNF4, DTWD2, AC134682.1, SKAP2, ATP5F1D, AC005342.1, TXNDC11, GJA3, TIPARP,
ENSG00000272931, ENSG00000257800, UBIAD1, DEPDC1B, RPP14, DMAC2L, KMT2D, LINC01275, RITA1, POPDC3, WDR83OS, USP40, FOS, CLIC2, RMND5B, ELP4, ZC3H7B, NCDN, AC005828.5, PRSS3P1, SRCAP, MIR3681HG, RTN4RL1, CTU1, TXLNG,
KREMEN1, LIN28B, CHFR, EDEM3, AC026471.4, MTERF4, PTP4A2, AGPAT5, DDB1, NSUN5P1, AP3S2, MCF2L, MRNIP, TREML4, IGLV6-57, TC2N, ENSG00000231856, AC118658.1, LAMTOR2, BCAP31, ENSG00000227910, AL157904.1, CNOT10, NRSN2, PREP,
PHTF2, AP1B1, CIDECP1, MUTYH, NEURL2, NUDT13, CPPED1, DGKD, ITGB1-DT, USF2, TOP3A, GDE1, TEDC1, H2BC18, EXTL3, ENSG00000267144, ENSG00000227118, NDOR1, ZMAT5, CAMK2G, NAPEPLD, PLD1, KIFBP, PPP4R3B, ANKRD27,
AKIP1, SERINC2, OTX1, RORA, ZNF211, ZSCAN9, WDR81, GTF3C2-AS2, DAB1, ENSG00000263020, POLD4, FEM1B, ENSG00000205622, LOC101929609, LRRC36, DNAJB12, AC008438.2, PRDX6, LOC107984948, LINC01398, DFFB, UBE2F-SCLY, ARPP19, C19orf81, FPR1,
LPXN, ZNF879, C2CD3, KCNC4, MIR3197, SLC9A5, HPN, RTN4RL2, VTI1A, WDR74, WRNIP1, CEP170, CFAP99, MFN2, FAXC, NAA60, CLASP1, AC005540.1, NEDD8, TBC1D17, STX6, STK17A, POP1, DQX1, IDH1,
USP37, ENSG00000269388, TMEM191A, CCNT2, CGGBP1, SLMAP, AC020910.5, BCL2L13, USP48, PALD1, ENSG00000271741, ENSG00000281938, YPEL4, C1orf116, RC3H2, GMCL1, LLGL1, EFCAB7, HSPE1, ENSG00000225981, ENSG00000261884, SYT5, FBXO34-AS1, ENSG00000255104, MAPK8IP3,
C12orf76, TUBA1C, RNF216P1, PPP1R13B-DT, AL645608.2, ACP6, ATP10D, DECR2, MYL6B, AC009951.5, ELOVL6, TNKS2, AL590385.1, IL1R1, PCID2, VPS52, LOC124900243, ACBD3, GPRC5A, SLC12A6, C1QBP, ZNF134, DARS2, PSMG3, CASK
